Organism: Drosophila melanogaster
Source: Alliance of Genome Resources curated wild-type expression

Genes expressed here (35):
- AMPdeam (AMP deaminase): (embryonic stage 14, RNA in situ); (embryonic stage 15, RNA in situ); 2 more
- CG11200 (uncharacterized protein): (embryonic stage 13, RNA in situ); (embryonic stage 16, RNA in situ); 2 more
- CG11686 (uncharacterized protein): (embryonic stage 14, RNA in situ); (embryonic stage 16, RNA in situ); 2 more
- CG14356 (uncharacterized protein): (embryonic stage 14, RNA in situ); (embryonic stage 15, RNA in situ); 2 more
- CG16820 (uncharacterized protein): (embryonic stage 13, RNA in situ); (embryonic stage 15, RNA in situ); 2 more
- CG18549 (uncharacterized protein): (embryonic stage 13, RNA in situ); (embryonic stage 14, RNA in situ); 2 more
- CG31871 (uncharacterized protein): (embryonic stage 13, RNA in situ); (embryonic stage 14, RNA in situ); 2 more
- CG43366 (uncharacterized protein): (embryonic stage 14, RNA in situ); (embryonic stage 15, RNA in situ); 2 more
- CG6055 (uncharacterized protein): (embryonic stage 14, RNA in situ); (embryonic stage 16, RNA in situ); 2 more
- CG6847 (uncharacterized protein): (embryonic stage 16, RNA in situ); (embryonic stage 14, RNA in situ); 2 more
- CG7179 (uncharacterized protein): (embryonic stage 14, RNA in situ); (embryonic stage 13, RNA in situ); 2 more
- CG8303 (uncharacterized protein): (embryonic stage 13, RNA in situ); (embryonic stage 14, RNA in situ); 2 more
- CG8630 (uncharacterized protein): (embryonic stage 16, RNA in situ); (embryonic stage 15, RNA in situ); 2 more
- Cpr64Ad (Cuticular protein 64Ad): (embryonic stage 14, RNA in situ); (embryonic stage 13, RNA in situ); 2 more
- D (Dichaete): (embryonic stage 13, RNA in situ); (embryonic stage 15, RNA in situ); 2 more
- drm (drumstick): (embryonic stage 13, RNA in situ); (embryonic stage 16, RNA in situ); 2 more
- Fatp2 (Fatty acid transport protein 2): (embryonic stage 13, RNA in situ); (embryonic stage 16, RNA in situ); 2 more
- Gasp (gasp): (embryonic stage 15, RNA in situ); (embryonic stage 13, RNA in situ); 2 more
- GlcAT-P (Glucuronyltransferase P): (embryonic stage 14, RNA in situ); (embryonic stage 15, RNA in situ); 2 more
- Gld (Glucose dehydrogenase): (embryonic stage 16, RNA in situ); (embryonic stage 13, RNA in situ); 2 more
- Jhbp2 (Juvenile hormone binding protein 2): (embryonic stage 15, RNA in situ); (embryonic stage 13, RNA in situ); 2 more
- mey (morpheyus): (embryonic stage 15, RNA in situ); (embryonic stage 13, RNA in situ); 2 more
- Mmp1 (Matrix metalloproteinase 1): (embryonic stage 14, RNA in situ); (embryonic stage 13, RNA in situ); 2 more
- Osi12 (Osiris 12): (embryonic stage 13, RNA in situ); (embryonic stage 15, RNA in situ); 2 more
- Osi20 (Osiris 20): (embryonic stage 15, RNA in situ); (embryonic stage 14, RNA in situ); 2 more
- Osi9 (Osiris 9): (embryonic stage 15, RNA in situ); (embryonic stage 14, RNA in situ); 2 more
- serp (serpentine): (embryonic stage 13, RNA in situ); (embryonic stage 14, RNA in situ); 2 more
- shg (shotgun): (embryonic stage 15, RNA in situ); (embryonic stage 14, RNA in situ); 2 more
- slif (slimfast): (embryonic stage 14, RNA in situ); (embryonic stage 15, RNA in situ); 2 more
- slow (slowdown): (embryonic stage 16, RNA in situ); (embryonic stage 13, RNA in situ); 2 more
- Spn43Aa (Serpin 43Aa): (embryonic stage 15, RNA in situ); (embryonic stage 14, RNA in situ); 2 more
- spz5 (spatzle 5): (embryonic stage 16, RNA in situ); (embryonic stage 13, RNA in situ); 2 more
- Swim (Secreted Wg-interacting molecule): (embryonic stage 14, RNA in situ); (embryonic stage 13, RNA in situ); 2 more
- trh (trachealess): (embryonic stage 14, RNA in situ); (embryonic stage 15, RNA in situ); 2 more
- WASp (WASp): (embryonic stage 14, RNA in situ); (embryonic stage 15, RNA in situ); 2 more

Structure: embryonic/larval salivary gland common duct
Anterior length of the salivary gland duct. Anteriorly it connects to the atrium of the foregut. Posteriorly it bifurcates into the ducts of the individual salivary glands (Skaer, 1993).
Identifier: FBbt:00001881
Synonyms: larval salivary gland common duct
Parent terms: is a ventral ectoderm derivative; is a duct; part of embryonic/larval salivary gland duct
